mRNA cap binding complex binding
Homo sapiens, Gene Ontology annotations

Binding to a mRNA cap binding complex.

Identifier: GO:0140262
Parent terms: is a protein-containing complex binding
Aspect: molecular function
Evidence codes: IDA direct assay; IEA electronic annotation

Genes annotated directly (4):
- PHAX (phosphorylated adaptor for RNA export): enables, IDA PMID:28297668
- PIWIL1 (piwi like RNA-mediated gene silencing 1): enables, IEA
- SRRT (serrate, RNA effector molecule): enables, IDA PMID:28297668
- ZC3H18 (zinc finger CCCH-type containing 18): enables, IDA PMID:28297668
